# Dysplastic gangliocytoma of the cerebellum

Organism: Homo sapiens
Source: Human Phenotype Ontology gene annotations

It is a rare, slowly growing tumor of the cerebellum, a gangliocytoma sometimes considered to be a hamartoma, characterized by diffuse hypertrophy of the granular layer of the cerebellum.

Genes with this phenotype in their diseases (2):
- PTEN (phosphatase and tensin homolog): Cowden syndrome 1 (OMIM:158350)
- KLLN (killin, p53 regulated DNA replication inhibitor): Cowden syndrome 4 (OMIM:615107)

Identifier: HP:0500009
Parent terms: is a Abnormal cerebellum morphology
